Organism: Danio rerio
Source: Alliance of Genome Resources curated wild-type expression
Aspect: zebrafish anatomy

Genes expressed here (1):
- pax2a (paired box 2a): (Segmentation:14-19 somites, immunohistochemistry) PMID:1361000; (Pharyngula:Prim-5, RNA in situ) PMID:9007241; 4 more

Structure: CoSA
An interneuron of the spinal cord. CoSA,  have contralateral longitudinal axons that crosses the cord dorsal to the Mauthner neuron and ascends in the dorsal cord.  These neurons are glutamatergic and glycinergic.
Identifier: ZFA:0005176
Synonyms: secondary commissural interneuron
Parent terms: is a spinal cord interneuron
